Organism: Saccharomyces cerevisiae S288C
Source: Saccharomyces Genome Database phenotype annotations

Genes whose perturbation gives this phenotype (2):
- VMA3 (H(+)-transporting V0 sector ATPase subunit c): null, classical genetics, cobalt dichloride (2mM), intracellular Co levels decreased relative to wt after treatment with cobalt chloride PMID:32291875
- VMA2 (H(+)-transporting V1 sector ATPase subunit B): null, classical genetics, cobalt dichloride (2mM), intracellular Co levels decreased relative to wt after treatment with cobalt chloride PMID:32291875

Phenotype: chemical compound accumulation: decreased (cobalt atom)
Parent terms: is a chemical compound accumulation: decreased
